Organism: Homo sapiens
Source: MSigDB 2026.2.Hs, GO cellular component

Members (118):
- SLITRK2 (SLIT and NTRK like family member 2)
- CNTNAP2 (contactin associated protein 2)
- TRPV1 (transient receptor potential cation channel subfamily V member 1)
- LPAR1 (lysophosphatidic acid receptor 1)
- FLOT1 (flotillin 1)
- FUS (FUS DNA/RNA binding protein)
- CNTNAP4 (contactin associated protein family member 4)
- NXPH4 (neurexophilin 4)
- GUCY1A1 (guanylate cyclase 1 soluble subunit alpha 1)
- ARHGEF9 (Cdc42 guanine nucleotide exchange factor 9)
- NSF (N-ethylmaleimide sensitive factor, vesicle fusing ATPase)
- GAP43 (growth associated protein 43)
- SLC6A17 (solute carrier family 6 member 17)
- GABRA4 (gamma-aminobutyric acid type A receptor subunit alpha4)
- DRD2 (dopamine receptor D2)
- GABARAP (GABA type A receptor-associated protein)
- NLGN4X (neuroligin 4 X-linked)
- PIK3C3 (phosphatidylinositol 3-kinase catalytic subunit type 3)
- INSYN1 (inhibitory synaptic factor 1)
- ENAH (ENAH actin regulator)
- GABRA2 (gamma-aminobutyric acid type A receptor subunit alpha2)
- DRD1 (dopamine receptor D1)
- BSN (bassoon presynaptic cytomatrix protein)
- GAD1 (glutamate decarboxylase 1)
- GABBR1 (gamma-aminobutyric acid type B receptor subunit 1)
- FGF22 (fibroblast growth factor 22)
- AP3M2 (adaptor related protein complex 3 subunit mu 2)
- SLC32A1 (solute carrier family 32 member 1)
- GIT1 (GIT ArfGAP 1)
- ERBB4 (erb-b2 receptor tyrosine kinase 4)
- ATP2B3 (ATPase plasma membrane Ca2+ transporting 3)
- CACNA2D3 (calcium voltage-gated channel auxiliary subunit alpha2delta 3)
- KCND3 (potassium voltage-gated channel subfamily D member 3)
- FGF7 (fibroblast growth factor 7)
- SEMA7A (semaphorin 7A (JohnMiltonHagen blood group))
- CNTN5 (contactin 5)
- ATP2B2 (ATPase plasma membrane Ca2+ transporting 2)
- NRXN1 (neurexin 1)
- GABRA3 (gamma-aminobutyric acid type A receptor subunit alpha3)
- PTPRO (protein tyrosine phosphatase receptor type O)
- PCDH17 (protocadherin 17)
- GABRR2 (gamma-aminobutyric acid type A receptor subunit rho2)
- MKLN1 (muskelin 1)
- EFNA5 (ephrin A5)
- NXPH1 (neurexophilin 1)
- SLC6A1 (solute carrier family 6 member 1)
- IGSF9B (immunoglobulin superfamily member 9B)
- ABHD6 (abhydrolase domain containing 6, acylglycerol lipase)
- GABRB2 (gamma-aminobutyric acid type A receptor subunit beta2)
- CBLN4 (cerebellin 4 precursor)
- GABRR3 (gamma-aminobutyric acid type A receptor subunit rho3)
- NLGN3 (neuroligin 3)
- MDGA1 (MAM domain containing glycosylphosphatidylinositol anchor 1)
- GABRG2 (gamma-aminobutyric acid type A receptor subunit gamma2)
- DMD (dystrophin)
- KIF2A (kinesin family member 2A)
- PLCB1 (phospholipase C beta 1)
- SLC4A10 (solute carrier family 4 member 10)
- NXPH3 (neurexophilin 3)
- SLITRK3 (SLIT and NTRK like family member 3)
- SV2A (synaptic vesicle glycoprotein 2A)
- GLRB (glycine receptor beta)
- LRFN5 (leucine rich repeat and fibronectin type III domain containing 5)
- KIF5C (kinesin family member 5C)
- SLITRK1 (SLIT and NTRK like family member 1)
- GABRP (gamma-aminobutyric acid type A receptor subunit pi)
- ZDHHC5 (zDHHC palmitoyltransferase 5)
- KCND2 (potassium voltage-gated channel subfamily D member 2)
- ACAN (aggrecan)
- CACNA2D1 (calcium voltage-gated channel auxiliary subunit alpha2delta 1)
- NPY (neuropeptide Y)
- KCNC2 (potassium voltage-gated channel subfamily C member 2)
- NLGN4Y (neuroligin 4 Y-linked)
- C1QBP (complement C1q binding protein)
- GABRB3 (gamma-aminobutyric acid type A receptor subunit beta3)
- LRFN4 (leucine rich repeat and fibronectin type III domain containing 4)
- CALB1 (calbindin 1)
- NXPH2 (neurexophilin 2)
- GABRB1 (gamma-aminobutyric acid type A receptor subunit beta1)
- GNAO1 (G protein subunit alpha o1)
- GPHN (gephyrin)
- CTBP1 (C-terminal binding protein 1)
- LAMP5 (lysosome associated membrane protein 5)
- SLC6A11 (solute carrier family 6 member 11)
- CDH10 (cadherin 10)
- GABRD (gamma-aminobutyric acid type A receptor subunit delta)
- LHFPL4 (LHFPL tetraspan subfamily member 4)
- SEMA4D (semaphorin 4D)
- GABRA1 (gamma-aminobutyric acid type A receptor subunit alpha1)
- PRAF2 (PRA1 domain family member 2)
- CSPG5 (chondroitin sulfate proteoglycan 5)
- CLCN3 (Cl-/H+ antiporter 3)
- IQSEC3 (IQ motif and Sec7 domain ArfGEF 3)
- GABRG3 (gamma-aminobutyric acid type A receptor subunit gamma3)
- GABRQ (gamma-aminobutyric acid type A receptor subunit theta)
- DAG1 (dystroglycan 1)
- PCLO (piccolo presynaptic cytomatrix protein)
- ARFGEF2 (ARF guanine nucleotide exchange factor 2)
- NLGN1 (neuroligin 1)
- CNRIP1 (cannabinoid receptor interacting protein 1)
- NPY5R (neuropeptide Y receptor Y5)
- NLGN2 (neuroligin 2)
- SHROOM4 (shroom family member 4)
- GABRA5 (gamma-aminobutyric acid type A receptor subunit alpha5)
- SLC6A6 (solute carrier family 6 member 6)
- GLRA2 (glycine receptor alpha 2)
- LRRTM1 (leucine rich repeat transmembrane neuronal 1)
- GRID1 (glutamate ionotropic receptor delta type subunit 1)
- GABRR1 (gamma-aminobutyric acid type A receptor subunit rho1)
- LRRTM2 (leucine rich repeat transmembrane neuronal 2)
- ADRA2A (adrenoceptor alpha 2A)
- SH3KBP1 (SH3 domain containing kinase binding protein 1)
- BAIAP3 (BAI1 associated protein 3)
- OPRM1 (opioid receptor mu 1)
- CNR1 (cannabinoid receptor 1)
- SST (somatostatin)
- DISC1 (DISC1 scaffold protein)
- STRN4 (striatin 4)

Gene set: GOCC_GABA_ERGIC_SYNAPSE
GABA-ergic synapse
Exact source: GO:0098982
